Organism: Caenorhabditis elegans
Source: WormEnrichr library GO Cellular Component GeneRIF Predicted zscore
Set type: genes predicted for the term from their co-expression with genes already linked to it

Genes (200):
frm-3, tmem-184, cor-1, unc-82, sma-5, C14B9.2, gpb-1, sorb-1, dep-1, pat-12, hum-4, W01C8.5, nhr-14, C34C12.6, C11E4.6, tmem-24, plx-2, nrfl-1, cdh-5, egl-15, exc-7, ttyh-1, ajm-1, dnbp-1, prmn-1,
B0198.3, gldi-9, C18B2.5, F26A10.2, frm-7, unc-116, hsp-25, T21B6.3, pry-1, tag-343, pes-4, kin-36, deb-1, bam-2, F54D1.6, lin-14, egl-8, clc-8, Y65B4BL.1, rig-3, rab-1, vha-11, ceh-18, dlk-1, inx-1,
F43B10.1, acy-3, inx-13, lec-1, B0353.1, let-805, ZC513.7, shn-1, W03G11.4, cfi-1, cpna-1, tag-278, fln-2, hda-4, aex-3, noah-1, pat-4, atgp-1, F10G8.8, mxt-1, mig-6, myrf-2, oac-46, gfrl-1, jmjd-3.1,
cdh-1, lin-17, eef-1A.2, sma-9, maph-1.1, scd-1, grh-1, kin-29, ncs-2, nhr-45, zyx-1, sup-37, mlk-1, blmp-1, zag-1, egl-30, exc-5, ZC190.4, unc-70, inx-5, W05B5.1, C24A8.6, nep-2, fdgt-1, ifb-2,
nhl-1, C34F6.10, F14B8.5, syg-1, gei-1, zip-9, K09F5.6, H11E01.3, ephx-1, ptp-1, T19D12.1, acn-1, egl-19, jac-1, zfh-2, hlb-1, pan-1, lev-11, nhr-3, ncx-2, lim-8, T23E7.2, gid-2, wdr-62, rig-1,
hlh-30, let-2, tax-6, kcc-2, unc-44, klp-4, ifp-1, ifb-1, lev-10, dys-1, T28D6.4, unc-14, nkb-1, tsp-14, lrch-1, C01B10.11, eps-8, bar-1, unc-43, Y75B8A.6, plc-1, hif-1, peb-1, alg-1, F07A11.4,
tub-2, jph-1, C14A4.12, tln-1, cst-2, mrp-1, itx-1, unc-51, sym-1, egl-44, ifd-1, col-76, vhp-1, cdh-9, nhr-41, pat-2, hum-6, myrf-1, T04B8.5, rga-9, nkb-3, dnj-20, par-1, emb-9, unc-52,
egl-13, zoo-1, T23F2.2, dyc-1, R03H10.2, vab-19, eat-6, unc-53, slo-1, gly-6, lim-9, mbl-1, apa-2, lec-3, vha-20, soc-2, fut-8, ifo-1, tpa-1, alp-1, kin-2, vha-15, unc-83, Y64G10A.7, rig-6

Gene list: microvillus (GO:0005902)
